Gene list: Hypokinesia
Species: Homo sapiens
Database: Enrichr library DisGeNET
Set type: genes associated with a disease
Resource: https://www.disgenet.org

Genes (24):
MTM1, MRPS16, TH, GFM1, LAMP2, PDE8B, WWOX, GBA1, SNCA, MYOD1, GLRA1, ADSL, AIFM1, MUSK, SLC52A2, GCH1, LAMA2, APOD, GPHN, ATP13A2, RAPSN, KLHL40, OPRL1, DOK7
